Organism: Caenorhabditis elegans
Source: GTRD 18.06 (part 1 of 2)
Method: at least one ChIP-seq meta-cluster of the factor in the promoter, -1000 to +100 bp from the transcription start site

Bound genes (3183):
21ur-10002, 21ur-10044, 21ur-10155, 21ur-10205, 21ur-10208, 21ur-10250, 21ur-10291, 21ur-10433, 21ur-10547, 21ur-10581, 21ur-10612, 21ur-10649, 21ur-10710, 21ur-10803, 21ur-10851, 21ur-10890, 21ur-10927, 21ur-10941, 21ur-11090, 21ur-1113, 21ur-11143, 21ur-11168, 21ur-11187, 21ur-11359, 21ur-11384,
21ur-11396, 21ur-11431, 21ur-11432, 21ur-11529, 21ur-11631, 21ur-11680, 21ur-11780, 21ur-11836, 21ur-11937, 21ur-11966, 21ur-12086, 21ur-12119, 21ur-12120, 21ur-12279, 21ur-12380, 21ur-12444, 21ur-12468, 21ur-12485, 21ur-12496, 21ur-12499, 21ur-1258, 21ur-12581, 21ur-12597, 21ur-1261, 21ur-12729,
21ur-12740, 21ur-12748, 21ur-12756, 21ur-12798, 21ur-12807, 21ur-12859, 21ur-13, 21ur-13014, 21ur-13033, 21ur-13046, 21ur-13120, 21ur-13200, 21ur-13202, 21ur-13227, 21ur-13256, 21ur-13268, 21ur-13331, 21ur-13371, 21ur-13391, 21ur-13468, 21ur-13485, 21ur-13525, 21ur-13533, 21ur-13550, 21ur-13577,
21ur-13616, 21ur-13643, 21ur-13651, 21ur-13673, 21ur-13723, 21ur-13751, 21ur-138, 21ur-13979, 21ur-14023, 21ur-14027, 21ur-14129, 21ur-14151, 21ur-14295, 21ur-14312, 21ur-14318, 21ur-14338, 21ur-14492, 21ur-14503, 21ur-14516, 21ur-14590, 21ur-14646, 21ur-14662, 21ur-14678, 21ur-14704, 21ur-14718,
21ur-14724, 21ur-14736, 21ur-14776, 21ur-14806, 21ur-14906, 21ur-14949, 21ur-15024, 21ur-15060, 21ur-15099, 21ur-1521, 21ur-15210, 21ur-15257, 21ur-15293, 21ur-15306, 21ur-15407, 21ur-15409, 21ur-15419, 21ur-15445, 21ur-15522, 21ur-15640, 21ur-15670, 21ur-1572, 21ur-1580, 21ur-1581, 21ur-1591,
21ur-1593, 21ur-1645, 21ur-1681, 21ur-1694, 21ur-1811, 21ur-1815, 21ur-1867, 21ur-192, 21ur-206, 21ur-2090, 21ur-220, 21ur-2237, 21ur-2239, 21ur-2256, 21ur-2296, 21ur-2298, 21ur-2361, 21ur-2462, 21ur-2469, 21ur-2546, 21ur-2599, 21ur-2611, 21ur-2635, 21ur-2764, 21ur-2771,
21ur-2834, 21ur-286, 21ur-2888, 21ur-3019, 21ur-3044, 21ur-3045, 21ur-3150, 21ur-3160, 21ur-3402, 21ur-3500, 21ur-3533, 21ur-3542, 21ur-356, 21ur-3625, 21ur-3718, 21ur-3824, 21ur-3838, 21ur-3880, 21ur-3995, 21ur-409, 21ur-4109, 21ur-4138, 21ur-4144, 21ur-4180, 21ur-4225,
21ur-4291, 21ur-4553, 21ur-4612, 21ur-4615, 21ur-4616, 21ur-4621, 21ur-4887, 21ur-4913, 21ur-5026, 21ur-5035, 21ur-5114, 21ur-5152, 21ur-5229, 21ur-5237, 21ur-5253, 21ur-5279, 21ur-5389, 21ur-5406, 21ur-541, 21ur-5470, 21ur-5535, 21ur-5608, 21ur-5629, 21ur-5664, 21ur-5725,
21ur-573, 21ur-5791, 21ur-5825, 21ur-5867, 21ur-5871, 21ur-5874, 21ur-592, 21ur-6072, 21ur-6138, 21ur-6245, 21ur-6253, 21ur-6279, 21ur-6356, 21ur-6358, 21ur-6379, 21ur-6404, 21ur-6459, 21ur-6489, 21ur-6510, 21ur-6544, 21ur-6581, 21ur-6659, 21ur-6681, 21ur-6721, 21ur-6742,
21ur-6745, 21ur-6749, 21ur-6862, 21ur-7044, 21ur-7052, 21ur-7143, 21ur-723, 21ur-7304, 21ur-7318, 21ur-7330, 21ur-7385, 21ur-7402, 21ur-7512, 21ur-7600, 21ur-7639, 21ur-7749, 21ur-7760, 21ur-7810, 21ur-7899, 21ur-7936, 21ur-7955, 21ur-7991, 21ur-8003, 21ur-8108, 21ur-8122,
21ur-8200, 21ur-8209, 21ur-8258, 21ur-8297, 21ur-844, 21ur-8450, 21ur-847, 21ur-8564, 21ur-8615, 21ur-8646, 21ur-865, 21ur-8662, 21ur-8702, 21ur-8766, 21ur-8796, 21ur-8802, 21ur-8832, 21ur-8835, 21ur-8837, 21ur-8859, 21ur-8870, 21ur-8889, 21ur-8907, 21ur-8911, 21ur-8961,
21ur-9015, 21ur-9109, 21ur-9220, 21ur-926, 21ur-9319, 21ur-934, 21ur-936, 21ur-941, 21ur-944, 21ur-9533, 21ur-9628, 21ur-9650, 21ur-97, 21ur-9766, 21ur-9818, 21ur-9930, 21ur-9987, 21ur-9999, aak-1, aakg-4, aakg-5, aars-1, aat-3, abcf-1, abcf-2,
abcf-3, abhd-11.2, abhd-12, abhd-5.2, abtm-1, abts-3, acdh-9, acin-1, acl-1, acly-1, aco-1, aco-2, acs-16, acs-19, acs-2, act-1, act-2, act-5, acy-1, acy-3, adah-1, adr-1, agl-1, ags-3, agt-2,
AH9.7, aha-1, ahcy-1, ahsa-1, aip-1, aipl-1, aka-1, akir-1, akt-2, alg-5, algn-5, alh-1, alh-12, alh-8, alh-9, allo-1, aman-2, amt-4, anc-1, ani-1, anmt-3, anr-20, anr-38, anr-43, ant-1.1,
apb-1, apm-3, app-1, aps-1, aps-2, aps-3, apt-9, aptf-2, aqp-9, arf-1, arf-5, arf-6, ari-1.1, arp-1, arp-11, arrd-21, asb-2, asd-2, asg-2, asic-2, atad-3, atf-4, atf-6, atf-7, atfs-1,
atg-18, atg-3, atg-9, atgp-1, atm-1, atp-1, atp-2, atp-3, attf-2, attf-3, atx-2, B0041.8, B0041.9, B0212.t1, B0228.7, B0228.t1, B0250.15, B0250.19, B0303.4, B0310.1, B0334.12, B0350.t1, B0361.13, B0379.1, B0379.6,
B0379.7, B0393.10, B0393.12, B0395.3, B0410.3, B0412.6, B0412.7, B0432.10, B0491.6, B0511.17, B0523.6, B0546.4, bag-1, bath-42, bca-1, bca-2, bet-2, bir-1, bli-6, bmy-1, bop-1, bra-1, brc-1, bre-4, btbd-10,
btf-1, C01A2.1, C01B10.48, C01C4.5, C01G10.7, C02B10.72, C02B4.3, C02B4.t1, C02B8.6, C02C6.6, C02D5.2, C02F12.t1, C02F4.10, C02F5.10, C02F5.12, C03A3.2, C03A3.8, C03A3.t1, C03B1.16, C04A11.2, C04A11.t1, C04A2.11, C04A2.t1, C04C11.8, C04E7.t1,
C04G6.12, C04G6.2, C05A2.2, C05B10.19, C05C10.3, C05D11.13, C05D2.13, C05D2.16, C05D2.17, C05G6.t1, C06A5.3, C06A6.14, C06A6.2, C06B3.6, C06B3.7, C06G1.t1, C07A12.19, C07A4.4, C07A9.9, C07B5.8, C07D8.6, C07E3.15, C08B11.13, C08D8.3, C08D8.6,
C08F8.13, C08F8.9, C08G9.1, C09B7.2, C09B8.4, C09E7.4, C09E7.7, C09F5.1, C09G1.2, C09G9.1, C09H10.11, C09H10.13, C09H10.5, C10C6.8, C10F3.15, C12C8.8, C13B4.5, C13B4.t1, C14A11.2, C14A11.9, C14B9.10, C14B9.11, C14B9.12, C14B9.2, C14B9.t2,
C14C10.8, C14F11.11, C14F11.14, C14F11.15, C14F11.20, C14F11.26, C14F11.29, C14F11.31, C14F11.t1, C14F5.10, C15C6.3, C15C6.5, C15C6.t1, C15H11.11, C15H9.9, C16A3.11, C16B8.t2, C16B8.t3, C16C10.4, C16D9.10, C16D9.11, C16D9.13, C16E9.10, C16E9.21, C16H3.3,
C16H3.6, C16H3.t1, C17C3.22, C17D12.8, C17E4.10, C17G1.9, C17G10.11, C17G10.14, C17H11.2, C17H12.2, C17H12.31, C17H12.32, C17H12.35, C18A11.13, C18A3.12, C18A3.14, C18B12.4, C18B12.9, C18B2.4, C18C4.17, C18D11.3, C18E9.5, C18G1.1, C18H7.16, C24A3.13,
C24F3.2, C24F3.7, C24G6.10, C24G6.12, C24G6.8, C24H10.2, C24H11.13, C24H11.2, C24H11.t1, C24H12.4, C25A1.15, C25A1.16, C25A11.2, C25D7.18, C25F6.1, C25F6.10, C25F6.12, C25F6.15, C26B2.7, C26C6.13, C26C6.14, C26D10.4, C26F1.13, C26F1.14, C26F1.3,
C26G2.11, C26G2.4, C27C12.1, C27C12.4, C27F2.9, C27H5.9, C27H6.5, C28G1.2, C28G1.9, C28G1.t1, C29E4.12, C29E4.13, C29F5.1, C29F5.11, C29F7.t2, C30C11.14, C30G4.4, C31E10.5, C31E10.6, C32D5.11, C32F10.8, C33A11.2, C33G3.12, C33G3.t2, C34B7.1,
C34C12.2, C34C12.8, C34D10.1, C34E10.10, C34E11.14, C34F11.10, C34F6.18, C34F6.7, C34G6.13, C35A5.6, C35B1.2, C35B8.3, C35D10.19, C35E7.t1, C36B1.16, C36E6.11, C36E6.2, C36E8.11, C37A2.8, C37A2.t1, C37C3.16, C37C3.2, C37C3.9, C37H5.13, C37H5.15,
C37H5.16, C37H5.5, C38C3.4, C38C6.9, C38C6.t1, C39E9.12, C39E9.8, C40C9.6, C40C9.8, C40C9.t1, C41C4.11, C41C4.9, C41D11.3, C41G11.15, C41G11.18, C41G11.20, C42D4.18, C42D8.14, C42D8.t1, C43G2.30, C43G2.t1, C45B11.8, C45B11.9, C46C11.5, C46C2.12,
C46C2.2, C46C2.8, C46H11.6, C47D12.2, C47E12.2, C47E8.4, C47G2.4, C47G2.6, C49G7.10, C49G7.12, C50F2.1, C50F2.4, C51E3.12, C52B9.15, C52B9.16, C52E4.14, C52E4.8, C52G5.t1, C53B7.8, C53C11.7, C53C7.t1, C53C7.t2, C53D6.6, C54C6.9, C54D2.14,
C54E4.10, C54G4.16, C54G4.7, C54H2.10, C55A6.1, C55A6.10, C56C10.15, C56G2.18, C56G7.4, cacn-1, calf-1, calu-1, cap-1, cap-2, car-1, cars-1, cars-2, cash-1, cbp-1, ccar-1, ccch-1, ccch-3, ccf-1, cchl-1, cct-1,
cct-6, cct-7, cct-8, CD4.14, CD4.17, CD4.18, CD4.19, cdc-14, cdc-6, cdf-1, cdk-1, cdk-11.2, cdk-4, cdk-7, cdk-9, cdkr-3, cdl-1, cdt-1, cebp-1, cebp-2, cec-1, cec-5, ced-7, ced-9, ceh-100,
ceh-20, ceh-38, ceh-39, cel-1, cept-1, cept-2, cert-1, cey-4, cfim-1, cgh-1, cgp-1, chaf-2, chca-1, chch-3, chd-1, chd-7, chk-1, chmp-7, chst-1, cic-1, cids-2, citk-1, citk-2, clec-53, clik-1,
clpp-1, clsp-1, clu-1, cmk-1, cmtr-1, cnk-1, cnnm-2, coa-3, coa-4, coa-5, coel-1, cof-2, cogc-2, cogc-3, cogc-8, coh-1, col-103, col-117, col-160, col-185, col-2, col-3, col-38, col-72, copa-1,
copg-1, coq-3, cox-4, cox-5A, cox-5B, cox-6A, cox-6B, cox-6C, cpf-1, cpf-2, cpg-8, cpr-9, cpsf-1, cpt-2, cpz-1, cpz-2, crh-1, cri-3, crn-1, crn-4, crn-7, crt-1, csb-1, ctf-4, cua-1,
cul-1, cup-14, cup-2, cyb-1, cyc-1, cyc-2.1, cye-1, cyk-4, cyn-1, cyn-3, cyn-5, cyp-13A2, cyp-13A5, cyp-14A1, cyp-33C4, cyp-33C6, cyp-33C7, cyp-33C8, cysl-2, czw-1, D1005.10, D1005.4, D1007.20, D1007.22, D1037.1,
D1046.11, D1046.16, D1046.6, D1046.t1, D1081.15, D2005.4, D2021.5, D2021.6, D2023.12, D2023.16, D2024.4, D2030.2, D2092.13, D2096.14, dad-1, daf-1, daf-15, daf-16, daf-19, daf-3, dap-1, dbt-1, DC2.5, dcn-1, ddp-1,
ddx-17, dgat-2, dhhc-1, dhhc-10, dhhc-14, dhs-2, dhs-21, dhs-25, dhs-30, dhs-8, dib-1, din-1, dip-2, dkc-1, DL2.1, DL2.2, dlc-1, dld-1, dna-2, dnbp-1, dnj-11, dnj-13, dnj-14, dnj-19, dnj-20,
dnj-22, dnj-28, dnj-29, dnj-9, dnsn-1, dot-1.1, dpm-3, dpsm-1, dpy-22, dpy-23, dpy-26, dpy-27, drh-2, drr-2, dscc-1, dur-1, dvc-1, DY3.11, dyn-1, E01A2.9, E01B7.2, E01G4.3, E01H11.t1, E02D9.1, E02H1.1,
E03E2.t1, E03H4.8, E03H4.9, E04F6.6, ears-2, eas-1, eat-16, ecps-1, edc-4, eef-1A.1, eef-1A.2, eef-1B.1, eef-1G, eef-2, eel-1, eelo-2, efl-1, EGAP1.1, egg-5, egl-21, egl-30, ego-2, ehbp-1, eif-2Bbeta, eif-2beta,
eif-2Bgamma, eif-2gamma, eif-3.B, eif-3.D, eif-3.E, eif-3.I, eif-3.J, eif-6, ekl-4, elb-1, elmd-1, elo-6, elof-1, emb-1, emr-1, emre-1, enee-1, enpl-1, eor-2, epc-1, epg-4, epg-5, epg-6, epic-1, erfa-1,
erfa-3, ergi-3, erh-1, erp-44.1, ethe-1, evl-14, exc-15, exo-1, exos-8, F01D5.12, F01D5.14, F01F1.11, F01F1.3, F01G12.15, F01G12.9, F01G12.t1, F01G4.6, F02D10.11, F02D10.12, F02D10.14, F02D10.t2, F02E9.5, F02H6.72, F02H6.t1, F07A11.15,
F07C3.14, F07C6.4, F07F6.8, F07H5.5, F08B6.6, F08B6.7, F08F8.10, F08G12.3, F08G2.13, F08G2.5, F08G5.18, F08G5.3, F08G5.t1, F08G5.t2, F08G5.t3, F09C8.2, F09E10.10, F09E10.14, F09E5.11, F09E5.18, F09E5.22, F09E5.3, F09E5.9, F09F7.6, F09G2.14,
F09G2.2, F09G8.7, F10A3.17, F10C1.17, F10C1.18, F10C1.t2, F10D7.5, F10E7.5, F10E9.11, F10E9.16, F10E9.23, F10G7.9, F11C1.1, F11D5.1, F11E6.21, F11H8.t1, F12A10.8, F12F6.11, F12F6.13, F12F6.14, F12F6.17, F13A7.11, F13A7.12, F13C5.1, F13C5.2,
F13D12.10, F13E6.10, F13G3.10, F13H10.6, F13H6.15, F13H6.18, F13H8.2, F14B4.t1, F14B8.t1, F14E5.8, F14F7.6, F14F7.t1, F15B9.14, F15B9.t1, F15G9.8, F15G9.t1, F15G9.t2, F16B12.6, F17C11.15, F17C11.24, F17C11.4, F17C8.10, F17C8.12, F17C8.8, F17E5.2,
F17H10.1, F17H10.2, F18C5.10, F18C5.13, F18C5.t1, F18E3.11, F18E3.13, F18H3.1, F19B10.1, F19B2.5, F19H6.t1, F20D1.13, F20D1.15, F20D1.3, F20D12.10, F20D12.12, F21C10.10, F21D12.3, F21F12.2, F21F3.6, F21F8.6, F22B5.12, F22D3.4, F22D3.7, F22F1.5,
F22F1.9, F22F1.t5, F22F1.t6, F22G12.t1, F25B4.3, F25B4.4, F25B4.7, F25B5.3, F25D1.11, F25D7.11, F25D7.9, F25F6.4, F25F6.t1, F25F6.t2, F25H2.15, F25H2.4, F25H5.9, F26D11.16, F26D12.99, F26E4.14, F26E4.16, F26F12.11, F26F12.13, F26F12.19, F26F12.3,
F26F4.14, F27C1.16, F27C1.17, F27C1.2, F28C10.3, F28C6.11, F28D1.13, F28F5.4, F28F5.t1, F28F8.12, F28F8.9, F28F8.t2, F28F8.t3, F29A7.4, F29B9.11, F29C4.12, F29C4.9, F29C4.t1, F29F11.13, F29F11.15, F29F11.17, F29F11.21, F29F11.7, F29G9.10, F29G9.11,
F29G9.12, F30A10.16, F30A10.9, F30H5.4, F31B12.3, F31B12.6, F31B12.t1, F31D4.2, F31E3.10, F31F7.1, F31F7.5, F31F7.6, F32A11.1, F32A6.12, F32A6.t1, F32B4.t1, F32B5.7, F32D8.12, F32D8.13, F32H5.1, F33A8.11, F33C8.7, F33C8.9, F33H2.3, F34H10.6,
F34H10.8, F35A5.8, F35B3.7, F35D11.4, F35F11.4, F35G12.7, F35H12.1, F36A2.3, F36A2.7, F36A2.9, F36D3.1, F36D4.10, F36D4.4, F36D4.t2, F36H1.13, F37A8.1, F37C4.5, F37F2.2, F37F2.4, F38A5.2, F38A6.8, F38B7.15, F38B7.16, F38B7.3, F38E11.10,
F38E11.14, F38E11.9, F38E9.8, F38G1.t2, F38H4.15, F38H4.16, F39B2.14, F39G3.3, F40A3.6, F40B5.2, F40F11.3, F40F11.5, F40F4.7, F40F8.1, F40F8.5, F40H3.16, F41A4.3, F41A4.t1, F41B4.1, F41D9.15, F41D9.t1, F41D9.t2, F41D9.t3, F41G4.11, F41H10.36,
F42A10.12, F42A10.5, F42A10.t1, F42A10.t2, F42D1.5, F42D1.7, F42F12.14, F42F12.t1, F42G4.9, F42G8.16, F43C1.7, F43C9.5, F43C9.t1, F43E2.1, F43G6.8, F43H9.3, F44B9.11, F44E2.8, F44E2.9, F44E7.13, F44E7.17, F44E7.4, F44E7.5, F44E7.9, F45B8.9,
F45D3.10, F45E4.6, F45F2.10, F46A9.10, F46B6.15, F46E10.3, F46F2.12, F46H5.2, F46H6.12, F46H6.7, F47B10.11, F47B3.9, F47B7.12, F47D12.9, F47G6.t1, F48A11.4, F48C11.5, F48E8.8, F48F5.6, F48F7.5, F48G7.4, F49C12.9, F49D11.t1, F49D11.t2, F52B10.19,
F52B11.5, F52B5.9, F52C12.2, F52C9.10, F52C9.t1, F52H2.10, F52H2.14, F52H2.t1, F52H2.t2, F53A2.9, F53B2.8, F53C11.5, F53C3.6, F53G12.12, F53G12.16, F53H4.4, F54A3.10, F54B11.5, F54B11.9, F54B8.4, F54C9.12, F54C9.14, F54C9.16, F54C9.17, F54D10.5,
F54D5.18, F54D5.21, F54D5.22, F54D5.5, F54D5.9, F54D8.7, F54E2.8, F54E4.11, F54E4.14, F54E4.17, F54E7.10, F54E7.11, F54H12.9, F54H5.10, F55A11.1, F55A11.10, F55A11.11, F55A11.13, F55F10.1, F55G7.1, F55H12.7, F56A8.10, F56C11.3, F56C3.t1, F56C9.10,
F56D1.11, F56D2.5, F56F3.10, F56F3.11, F56F3.t1, F56F4.10, F56F4.11, F56F4.t2, F56H11.10, F56H11.9, F56H9.2, F57A10.2, F57A8.1, F57B10.17, F57B9.1, F57C2.5, F57F5.t1, F57G12.1, F57G12.6, F57G12.t2, F58B3.6, F58F12.1, F58H1.3, F59A2.5, F59A6.11,
F59A7.8, F59B1.8, F59B10.4, F59C12.10, F59C12.11, F59C12.7, F59C12.9, F59C12.t2, F59C12.t3, F59C6.15, F59C6.18, F59C6.19, F59D12.11, F59E12.14, fah-1, fahd-1, famh-136, farl-11, fars-1, fat-3, fau-1, fbxa-153, fbxa-3, fbxa-33, fbxa-34,
fbxa-37, fbxa-49, fbxa-50, fbxa-60, fbxa-63, fbxa-69, fbxa-76, fbxa-77, fbxa-79, fbxa-90, fbxa-97, fbxb-58, fbxb-72, fbxb-85, fbxc-19, fbxc-41, fbxc-58, fbxl-2, fcd-2, fdx-2, fib-1, figl-1, fipp-1, fipr-17, fipr-21,
fkb-1, fkb-2, fkb-6, flap-1, fld-1, flwr-1, fmo-2, fnta-1, folt-1, frg-1, frm-10, fubl-3, fum-1, fust-1, fzy-1, gad-1, gap-3, gbf-1, gcl-1, gclm-1, gcn-2, gcy-33, gex-3, gfi-2, gid-8,
git-1, gld-3, gldi-8, glit-1, glo-4, glp-4, glr-6, gmeb-1, gmpr-1, gmps-1, gob-1, golg-4, got-2.2, gpa-7, gpap-1, gpb-2, gpc-2, gpcp-1, gpd-2, gpi-1, gpr-158, gpr-2, gpx-5, grld-1, gsa-1,
gsox-1, gsr-1, gss-1, gst-27, gst-43, gst-5, gst-7, gstk-1, gstk-2, gsy-1, gta-1, gtbp-1, gtsf-1, gyg-1, H04D03.5, H06A10.3, H06A10.t1, H06I04.11, H06I04.12, H06I04.13, H06I04.8, H06I04.9, H09I01.2, H09I01.4, H12I19.115,
H14A12.8, H14E04.2, H18N23.2, H28G03.2, H35B03.2, H35N09.2, H35N09.t1, H35N09.t2, H36L18.5, H36N01.1, H36N01.4, H37A05.6, H40L08.3, haf-3, haf-6, haf-7, haps-1, har-1, hars-1, hat-1, hecd-1, hel-1, hex-3, hif-1, hil-1,
hil-7, hint-3, his-24, his-31, his-32, his-37, his-61, his-62, his-67, his-68, hlh-1, hlh-11, hlh-30, hmg-1.1, hmg-11, hmg-4, hmgr-1, hmgs-1, hmp-1, hpo-18, hpo-2, hpo-29, hpo-9, hpr-17, hrg-1,
hrg-2, hrg-7, hrg-9, hrpf-1, hrpf-2, hrpk-1, hrpu-1, hrpu-2, hsp-1, hsp-110, hsp-12.6, hsp-3, hsp-43, hsp-6, hsp-60, hsp-90, hsr-9, htz-1, hut-1, hxk-2, hxk-3, hyls-1, icd-1, idh-2, idha-1,
idhb-1, ifbp-1, ife-2, ifet-1, iff-1, iff-2, ift-81, ify-1, ikb-1, ikke-1, ile-1, ile-2, ilkp-1, ima-1, ima-3, imb-1, imb-3, immp-1, immt-1, imp-2, inf-1, ins-39, ints-1, ints-2, ints-4

Factor: nhr-129 (Nuclear Hormone Receptor family)
